# ZNF23 (zinc finger protein 23)

Organism: Homo sapiens
Source: ChEA3 tissue library, pancreas
Content: genes co-expressed with the factor in samples of this tissue

Co-expressed genes (300):
CYP2R1, ZMYM6, ZNF596, PRPF39, USP45, ZNG1F, WDR20, DCAF4L1, ZNF570, ZNF10, GPHRA, POLK, TRAPPC13, PHLPP2, ZNF700, CDKL3, RGPD6, SNIP1, CCDC62, MTERF1, TENT4B, LRP2BP, CNEP1R1, SLC35F4, AC026369.1,
TUBGCP5, IFT88, ZNF140, LINS1, ANKRD49, FNIP1, YTHDC2, NGDN, NDUFAF5, ZNF25, RP4-635E18.9, PRMT9, ZNF555, ICA1L, POLI, EML5, PDK3, RABGGTB, SEC22A, MFSD8, SAR1B, SAMD8, TTC21B, ARMC2, GNPDA2,
MTPAP, CACNB2, NSUN6, MLLT10, TIGD4, PABPC1P11, NIM1K, TCF24, ZNF778, ALG10B, PSMD6, ZNF85, SEC61A2, FAM204A, DNAJC27, AKAP6, RAB39A, RELCH, MYNN, EPC1, NME5, STXBP5L, CCDC181, PSMD7, RP11-505K9.4,
KICS2, GRIA2, RLF, PRXL2C, ZNF709, ZFP3, R3HCC1L, DNTTIP2, NYAP2, CLK4, DGKE, GPHRB, SLC25A14, RP11-75A9.3, OTUD3, AL022397.1, ZNF483, TRMO, ZNF141, ASAH2, ZNF57, PTBP2, SPATA7, XRN1, RPL7P32,
FAXC, VCPKMT, ASAH2B, DNAJB14, RALGAPA1, PRORSD1P, ARL14EP, RUFY3, ZNF136, CPEB3, ZNF630, XPO4, SNTG1, ELP2, EFL1P1, RP11-889L3.1, ZNF14, CDADC1, SETD6, BRAF, BBIP1, GPATCH2L, TSPYL2, RP11-713H12.2, ZNF441,
DOP1A, CARF, SRSF5, RGS7, SNTG2, THAP5, CDH18, RBM39, SLC7A14, LRRC34, HNRNPA1L2, VAMP4, ZNF451, RP11-244H3.4, AC004945.1, NAE1, BRAP, ZNG1A, SRR, RMP64, TSNAX, PPHLN1, SCG5, CYB5D1, MED21,
RIOK2, HYCC2, USPL1, FGF9, ZNF280B, FSD1L, RGS22, ZNF624, ZNF639, SPRTN, CALM2P2, DDHD2, SAXO2, ZNF484, GRIA3, PEX1, ZNF583, RSBN1, MIA2, CFAP70, CCDC158, ARHGAP5, FBXO30, CIPC, MTMR9,
BP-21201H5.1, KLKB1, UBE2W, TM2D3, LRRC37B, NAA25, ZNF461, TSPAN19, MTRF1L, FBXO33, ZNF606, FBXO36, MBIP, RO60, LEKR1, CFL1P1, ALKBH1, ZKSCAN7, BCAS2, PARGP1, RRAGB, FAM151B, RORA, FASTKD2, BLOC1S2,
MAP3K2, RP11-507M3.1, NPAS3, TIGD6, SP4, TTC13, HECTD2, ZNF134, SNX4, SNX13, CYP4F62P, PBOV1, ZFP28, ZNF573, IQCB1, HFM1, KLHL15, CYLD, PDE4D, HSD17B7, LIN7C, MIGA1, GCNA, HS6ST3, HSPA14,
HBS1L, TMEM161B, ZNF655, UBE2Q2P6, NSUN4, VPS13C, BTAF1, TYW5, TENT5A, LRRC49, ZNF559, TULP4, PRLHR, USP16, IRAK1BP1, NKIRAS1, ZNF197, LRRC39, MRPS31P5, ZNF225, GOLGA8N, KDM4C, WDR47, CCNT1, ZMYM5,
AEBP2, PGGT1B, GRIK2, NPM1P37, CTC-487M23.8, STX12, KCNAB1, KLHL11, PIGH, ASNSD1, HLF, HSPD1P11, KIF3A, AIMP1, FOXP2, C1orf74, MED31, PAK3, OR5BK1P, RP11-33B1.1, MTX3, MATCAP2, ST18, EML6, UNC79,
GTPBP10, ERMARD, PPP4R4, EID3, BBS7, MYO16, TOGARAM1, BCLAF1, AC002400.1, TRPC1, BTBD8, UTP15, RNMT, TSLIG2, GNAI1, EFCAB7, ANGEL2, DNAJC24, MSANTD4, TTBK2, GORAB, LCA5L, DNAH6, KLHL42, ZNF155
